FOXL1 (forkhead box L1)
Homo sapiens, ChEA3 tissue library, lung

Content: genes co-expressed with the factor in samples of this tissue

Co-expressed genes (300):
GPR176, CHRM2, COL12A1, DKK3, WNT5A, LOX, EFEMP2, MFGE8, SYDE1, RGMB, GREM1, BDKRB1, COL6A2, ZNF469, CHAC1, NID2, NTF3, SCARF2, COL1A1, P3H3, LOXL1, CSDC2, ANO4, COL6A3, WNT5B,
GAS6, TMEM158, MXRA8, COL6A1, EXT1, LOXL2, SLC39A13, TRAM2, CNTNAP1, ADGRA2, CDK15, FRMD6, AC008522.1, SEPTIN11, LTBP1, SCARA3, MAGED4B, PARVA, CLDN11, MMP14, RECK, ARSJ, FGF5, SERPINH1, LPAR1,
EMILIN1, FST, GPX8, MGAT5, FMN2, FZD7, SCN9A, PLOD1, GABRB1, VAT1L, EVA1B, CLIP2, CSPG4, GALNT5, ITGA5, ADAMTS2, PCDHGB5, TRPA1, MAP1A, RP11-1166P10.1, VEGFC, PRRX2, BACE1, FLNC, CORO2B,
NES, CLIP3, TMEM200A, F2R, AK5, ITGA11, PCDHGA7, TPM4, PEA15, PCDHGB4, FBN1, PLOD3, CD248, FN1, FSTL1, SALL1, WLS, EHD2, CHPF2, GPR37, MICAL2, SMURF2, ANO10, TAGLN, ANXA6,
PXDN, MARVELD1, COL1A2, IGFBP5, TMTC1, CKAP4, CALU, MAP4, FAM20C, RAB3B, CTHRC1, CLMP, MYLK, LRRC17, HOXB6, TPM2, LARP6, LYPD1, FOXD1, DDR2, TIMP2, FAM114A1, KIRREL1, FAP, FKBP10,
AHRR, TMEM200C, MRC2, THBS1, CALD1, RP11-100G15.7, ATP8B2, ACTG2, SLC2A10, SEC61A1, TUBB6, TWSG1, NPR2, ZBTB47, RTL8C, RAB23, CERCAM, CAVIN1, DRP2, SEC24D, SGCB, SH3RF3, EIF2AK4, ZMAT3, POFUT2,
PRSS12, EPG5, PDLIM7, HOXB3, MYL9, GPSM1, PCOLCE, COL16A1, ZC3H7B, PCDHGB3, VASN, FNDC4, TSLIG3A, AP2A1, PDE5A, BDKRB2, ADAM19, FZD2, KDELR3, STC2, FBN2, EVI5L, RP11-404P21.8, SGIP1, GLI2,
ALDH1L2, UACA, COL4A2, ZNF804A, DCTN1, EPHB2, CDH13, PCDHGC5, NUDT11, RAI14, ACTN1, ARSB, CDKN1A, ECM1, LGALS1, FOXC2, ZDHHC8, B3GNT9, RP11-87N3.6, COL5A1, IRS1, BCAR1, TTYH3, SH3BP4, TNFRSF10D,
SSC5D, ZNF703, SMTN, RP11-100G15.10, PTX3, NT5E, CTIF, PCDH18, CPED1, SNX18, FGFR1, TMEM263, RHBDF1, CLIC4, NLRP10, MRAS, SMPD1, ESPNL, PCDHGA4, FBLIM1, CTD-2228K2.1, DIP2C, TBX2, NECTIN3, DBN1,
TMEM240, SPON2, KIF7, ARHGAP23, TMEM47, RPL7AP28, ITGB1, RAB11FIP5, MAB21L2, ACO1, ARHGEF40, GPC1, IKBIP, TPM1, TEAD3, DAPK3, SEMA3A, SYNC, PLPPR2, TCEAL7, SH2D5, SH3BP5L, CORO1C, CCDC50, HMGA2,
MMP2, ATP2B4, NT5DC2, ADAMTS7, SNAI2, ARMCX2, SRPX, MEIS3, HOXB4, RIC8A, ZHX3, TGFB1I1, TLN2, PDCD1LG2, SAMD4A, PPM1AP1, EVC, OSR1, TMEM35A, RUSC2, MARCHF4, HTRA1, BAALC, DSEL, PDGFRA,
MAGED1, QSOX1, CAND2, LINC02693, CDC42EP3, GNA12, LMF2, SEC13, MXRA7, RIPOR3, DIRAS1, PIP5K1C, NPTX1, CCDC85B, REEP2, SDF4, FOXF1, CEP170, SACS, COL4A1, AP2M1, IL12A, NALF1, SCN8A, COPZ2
